Organism: Homo sapiens
Source: Harmonizome dataset GO Biological Process Annotations 2015
Set type: biological process

Genes (42):
- ACVRL1 (activin A receptor like type 1)
- APOD (apolipoprotein D)
- ARHGAP6 (Rho GTPase activating protein 6)
- BCAS3 (BCAS3 microtubule associated cell migration factor)
- COL16A1 (collagen type XVI alpha 1 chain)
- DAPK3 (death associated protein kinase 3)
- DLC1 (DLC1 Rho GTPase activating protein)
- DMTN (dematin actin binding protein)
- EFNA5 (ephrin A5)
- EPB41L5 (erythrocyte membrane protein band 4.1 like 5)
- EPHA3 (EPH receptor A3)
- GPM6B (glycoprotein M6B)
- GREM1 (gremlin 1, DAN family BMP antagonist)
- HRG (histidine rich glycoprotein)
- ITGB1BP1 (integrin subunit beta 1 binding protein 1)
- KDR (kinase insert domain receptor)
- LIMS1 (LIM zinc finger domain containing 1)
- MACF1 (microtubule actin crosslinking factor 1)
- MMP14 (matrix metallopeptidase 14)
- MYOC (myocilin)
- PPM1F (protein phosphatase, Mg2+/Mn2+ dependent 1F)
- PTEN (phosphatase and tensin homolog)
- PTK2 (protein tyrosine kinase 2)
- PTPN23 (protein tyrosine phosphatase non-receptor type 23)
- PTPRJ (protein tyrosine phosphatase receptor type J)
- RAC1 (Rac family small GTPase 1)
- RCC2 (regulator of chromosome condensation 2)
- RHOD (ras homolog family member D)
- ROCK1 (Rho associated coiled-coil containing protein kinase 1)
- ROCK2 (Rho associated coiled-coil containing protein kinase 2)
- S100A10 (S100 calcium binding protein A10)
- SDC4 (syndecan 4)
- SFRP1 (secreted frizzled related protein 1)
- SLC9A1 (solute carrier family 9 member A1)
- SMAD3 (SMAD family member 3)
- SRC (SRC proto-oncogene, non-receptor tyrosine kinase)
- TEK (TEK receptor tyrosine kinase)
- THBS1 (thrombospondin 1)
- TSC1 (TSC complex subunit 1)
- VEGFA (vascular endothelial growth factor A)
- WDPCP (WD repeat containing planar cell polarity effector)
- WNT4 (Wnt family member 4)

Gene set: regulation of adherens junction organization
Any process that modulates the frequency, rate or extent of adherens junction organization. (Gene Ontology, GO_1903391)
Link: http://amigo.geneontology.org/amigo/term/GO:1903391
